CCNYL1
Homo sapiens, Enrichr library BioPlex 2017

Set type: proteins that physically interact with the named protein or belong to its complex
Resource: http://bioplex.hms.harvard.edu/

Genes (31):
- A2ML1 (alpha-2-macroglobulin like 1)
- BCAN (brevican)
- BIRC2 (baculoviral IAP repeat containing 2)
- CALML5 (calmodulin like 5)
- CAPG (capping actin protein, gelsolin like)
- CCNY (cyclin Y)
- CDK16 (cyclin dependent kinase 16)
- CIRSR (corepressor of RBPJ and splicing regulator)
- DUSP22 (dual specificity phosphatase 22)
- EVPL (envoplakin)
- FGB (fibrinogen beta chain)
- FGG (fibrinogen gamma chain)
- FYTTD1 (forty-two-three domain containing 1)
- GJB7 (gap junction protein beta 7)
- H3-7 (H3.7 histone (putative))
- HOXB5 (homeobox B5)
- IVL (involucrin)
- PKP3 (plakophilin 3)
- POF1B (POF1B actin binding protein)
- PPL (periplakin)
- S100A7A (S100 calcium binding protein A7A)
- S100A8 (S100 calcium binding protein A8)
- SBSN (suprabasin)
- SERPINB2 (serpin family B member 2)
- SERPINB4 (serpin family B member 4)
- SERPINB5 (serpin family B member 5)
- SPPL2B (signal peptide peptidase like 2B)
- TAS2R7 (taste 2 receptor member 7)
- TMEM185A (transmembrane protein 185A)
- TREX2 (three prime repair exonuclease 2)
- TRIM29 (tripartite motif containing 29)
